Organism: Homo sapiens
Source: miEAA, miRPathDB GO Biological process mature

microRNAs (4):
hsa-miR-143-3p, hsa-miR-146a-5p, hsa-miR-451a, hsa-miR-892b

microRNA set: I-kappaB phosphorylation
